Organism: Homo sapiens
Source: Enrichr library Jensen TISSUES
Set type: genes or proteins expressed in a tissue or cell type
Resource: http://tissues.jensenlab.org/

Genes (14):
- DLD (dihydrolipoamide dehydrogenase)
- EME1 (essential meiotic structure-specific endonuclease 1)
- EME2 (essential meiotic structure-specific endonuclease subunit 2)
- NPFF (neuropeptide FF-amide peptide precursor)
- NPFFR1 (neuropeptide FF receptor 1)
- NPFFR2 (neuropeptide FF receptor 2)
- NPL (N-acetylneuraminate pyruvate lyase)
- OPRM1 (opioid receptor mu 1)
- PCDHGB7 (protocadherin gamma subfamily B, 7)
- RCL1 (RNA terminal phosphate cyclase like 1)
- SKIC8 (SKI8 subunit of superkiller complex)
- SOX21 (SRY-box transcription factor 21)
- SPINT2 (serine peptidase inhibitor, Kunitz type 2)
- ZFP28 (ZFP28 zinc finger protein)

Gene list: em2
